# QscR-1 iModulon

Organism: Pseudomonas aeruginosa PAO1
Source: iModulonDB, dataset precise411
Method: independent component analysis of an RNA expression compendium
Expression variance explained: 0.36%

Member genes:
- PA1891: hypothetical protein
- PA1892: hypothetical protein
- PA1893: hypothetical protein [Function unknown]
- PA1894: hypothetical protein [Post-translational modification, protein turnover,and chaperones]
- PA1895: hypothetical protein [Lipid transport and metabolism]
- PA1896: hypothetical protein
- PA1897: hypothetical protein [Lipid transport and metabolism]

Regulator: QscR
Function: PA1891-PA1897 novel operon
Category: Quorum Sensing
Overlap with the known regulon: precision 100%, recall 33%
